patched binding
Drosophila melanogaster, Gene Ontology annotations

Binding to a patched (ptc) protein, a receptor for hedgehog proteins.

Identifier: GO:0005113
Synonyms: ptc binding
Parent terms: is a signaling receptor binding
Aspect: molecular function
Evidence codes: IBA biological aspect of ancestor; IPI physical interaction; NAS non-traceable author statement

Genes annotated directly (5):
- smo (smoothened): enables, IBA
- CG5504 (uncharacterized protein): enables, IPI with ptc (part of negative regulation of smoothened signaling pathway) PMID:12783860
- hh (hedgehog): enables, NAS PMID:1340474; IPI with ptc PMID:20048000; IBA
- ihog (interference hedgehog): enables, IPI with ptc PMID:20048000
- BBS1 (Bardet-Biedl syndrome 1): enables, IBA
